Organism: Arabidopsis thaliana
Source: Gene Ontology annotations
Aspect: molecular function
Evidence codes: EXP inferred from experiment; IBA biological aspect of ancestor; IDA direct assay; IEA electronic annotation

Genes annotated directly (2):
- ALDH10A9: enables, IDA PMID:21053011; EXP PMID:27725774; IDA PMID:32845293; IEA; 1 more
- ALDH10A8: enables, EXP PMID:27725774; IDA PMID:32845293; IEA; IBA

GO term: betaine-aldehyde dehydrogenase (NAD+) activity
Catalysis of the reaction: betaine aldehyde + NAD+ + H2O = betaine + NADH + H+.
Identifier: GO:0008802
Parent terms: is a aldehyde dehydrogenase (NAD+) activity
